Human adenovirus D9: curated Gene Ontology annotations
Source: UniProt-GOA
Evidence codes: IPI physical interaction; ISS sequence or structural similarity

protein binding (molecular function, GO:0005515)
- E4 (E4-ORF1): enables, IPI with UniProtKB:Q62696 PMID:16511562; enables, IPI with UniProtKB:Q12959 PMID:9192623

host cell cytoplasm (cellular component, GO:0030430)
- P89083 (Early E4 34 kDa protein): located in, ISS

host cell nucleus (cellular component, GO:0042025)
- P89083: located in, ISS
